# Secondary malignant neoplasm of lymph node

Organism: Homo sapiens
Source: DisGeNET, all sources
Class: Neoplastic Process

Score 0.1 to 0.3 (130):
- AKT1 (AKT serine/threonine kinase 1)
- ALDH1A1 (aldehyde dehydrogenase 1 family member A1)
- ALK (ALK receptor tyrosine kinase)
- KLK3 (kallikrein related peptidase 3)
- AR (androgen receptor)
- CCND1 (cyclin D1)
- BCL2 (BCL2 apoptosis regulator)
- BMI1 (BMI1 proto-oncogene, polycomb ring finger)
- BRCA1 (BRCA1 DNA repair associated)
- BRAF (B-Raf proto-oncogene, serine/threonine kinase)
- BSG (basigin (Ok blood group))
- CALCA (calcitonin related polypeptide alpha)
- CAV1 (caveolin 1)
- RUNX3 (RUNX family transcription factor 3)
- CD44 (CD44 molecule (IN blood group))
- CDH1 (cadherin 1)
- CDKN2A (cyclin dependent kinase inhibitor 2A)
- CEACAM5 (CEA cell adhesion molecule 5)
- CEACAM3 (CEA cell adhesion molecule 3)
- CEACAM7 (CEA cell adhesion molecule 7)
- CCR7 (C-C motif chemokine receptor 7)
- CLDN7 (claudin 7)
- CTNNB1 (catenin beta 1)
- EGF (epidermal growth factor)
- EGFR (epidermal growth factor receptor)
- CTTN (cortactin)
- ERBB2 (erb-b2 receptor tyrosine kinase 2)
- ESR1 (estrogen receptor 1)
- EZH2 (enhancer of zeste 2 polycomb repressive complex 2 subunit)
- F9 (coagulation factor IX)
- VEGFD (vascular endothelial growth factor D)
- FOXM1 (forkhead box M1)
- FLT4 (fms related receptor tyrosine kinase 4)
- FOLH1 (folate hydrolase 1)
- GLI1 (GLI family zinc finger 1)
- HIF1A (hypoxia inducible factor 1 subunit alpha)
- HMGB1 (high mobility group box 1)
- IL6 (interleukin 6)
- CXCL8 (C-X-C motif chemokine ligand 8)
- CD82 (CD82 molecule)
- KRAS (KRas proto-oncogene, GTPase)
- KRT19 (keratin 19)
- STMN1 (stathmin 1)
- LGALS1 (galectin 1)
- SMAD4 (SMAD family member 4)
- MET (MET proto-oncogene, receptor tyrosine kinase)
- MLH1 (mutL homolog 1)
- MMP1 (matrix metallopeptidase 1)
- MMP2 (matrix metallopeptidase 2)
- MMP9 (matrix metallopeptidase 9)
- MMP14 (matrix metallopeptidase 14)
- MT-CO2 (mitochondrially encoded cytochrome c oxidase II)
- MUC1 (mucin 1, cell surface associated)
- MYC (MYC proto-oncogene, bHLH transcription factor)
- NME1 (NME/NM23 nucleoside diphosphate kinase 1)
- NOTCH1 (notch receptor 1)
- PCNA (proliferating cell nuclear antigen)
- PGR (progesterone receptor)
- PIK3CA (phosphatidylinositol-4,5-bisphosphate 3-kinase catalytic subunit alpha)
- PLAG1 (PLAG1 zinc finger)
- POU5F1 (POU class 5 homeobox 1)
- PROS1 (protein S)
- PSG2 (pregnancy specific beta-1-glycoprotein 2)
- TAS2R38 (taste 2 receptor member 38)
- PTCH1 (patched 1)
- PTEN (phosphatase and tensin homolog)
- PTGS2 (prostaglandin-endoperoxide synthase 2)
- PVT1 (Pvt1 oncogene)
- RET (ret proto-oncogene)
- S100A4 (S100 calcium binding protein A4)
- CXCL12 (C-X-C motif chemokine ligand 12)
- SLC2A1 (solute carrier family 2 member 1)
- SOX2 (SRY-box transcription factor 2)
- SPARC (secreted protein acidic and cysteine rich)
- SPP1 (secreted phosphoprotein 1)
- STAT3 (signal transducer and activator of transcription 3)
- ZEB1 (zinc finger E-box binding homeobox 1)
- TGFB1 (transforming growth factor beta 1)
- TIMP1 (TIMP metallopeptidase inhibitor 1)
- TLR4 (toll like receptor 4)
- TNF (tumor necrosis factor)
- TP53 (tumor protein p53)
- TP73 (tumor protein p73)
- TWIST1 (twist family bHLH transcription factor 1)
- TYMS (thymidylate synthetase)
- VEGFA (vascular endothelial growth factor A)
- VEGFC (vascular endothelial growth factor C)
- VIM (vimentin)
- CXCR4 (C-X-C motif chemokine receptor 4)
- CCDC6 (coiled-coil domain containing 6)
- HMGA2 (high mobility group AT-hook 2)
- BECN1 (beclin 1)
- PROM1 (prominin 1)
- SPHK1 (sphingosine kinase 1)
- CLDN1 (claudin 1)
- MTA1 (metastasis associated 1)
- NPEPPS (aminopeptidase puromycin sensitive)
- PDPN (podoplanin)
- HPSE (heparanase)
- SMR3B (submaxillary gland androgen regulated protein 3B)
- PTP4A3 (protein tyrosine phosphatase 4A3)
- RASSF1 (Ras association domain family member 1)
- DKK1 (dickkopf Wnt signaling pathway inhibitor 1)
- SMUG1 (single-strand-selective monofunctional uracil-DNA glycosylase 1)
- CD274 (CD274 molecule)
- PSAT1 (phosphoserine aminotransferase 1)
- FOXP3 (forkhead box P3)
- KRT20 (keratin 20)
- GAS5 (growth arrest specific 5)
- AFAP1-AS1 (AFAP1 antisense RNA 1)
- MTDH (metadherin)
- MUC16 (mucin 16, cell surface associated)
- NEAT1 (nuclear paraspeckle assembly transcript 1)
- MALAT1 (metastasis associated lung adenocarcinoma transcript 1)
- MIR10B (microRNA 10b)
- MIR126 (microRNA 126)
- MIR145 (microRNA 145)
- MIR146A (microRNA 146a)
- MIR148A (microRNA 148a)
- MIR155 (microRNA 155)
- MIR195 (microRNA 195)
- MIR200C (microRNA 200c)
- MIR21 (microRNA 21)
- MIR25 (microRNA 25)
- MIR335 (microRNA 335)
- MIR451A (microRNA 451a)
- UCA1 (urothelial cancer associated 1)
- HOTAIR (HOX transcript antisense RNA)
- MTCO2P12 (MT-CO2 pseudogene 12)
- H3P10 (H3 histone pseudogene 10)

Score below 0.1, mostly text-mined (2695):
CD34 CDX2 COX8A ACE FGFR1 HGF ABCB1 SATB1 STK11 EZR NRP1 POSTN ACKR3 CYTOR ZEB1-AS1 MIR100 MIR141 MIR203A MIR34A MIR375 POU5F1P3 CRNDE POU5F1P4 CD68 CDH17
CDKN1A CLU CRP ERG ESR2 FHIT IGF1 IGF1R KIT LEP LGALS3 LOX EPCAM MMP7 NFE2L2 SERPINE1 RAD51 CCL21 SNAI1 TG ARID1A LGR5 STC2 TP63 RACK1
SIRT1 SNHG1 VTCN1 LIAT1 MIR143 MIR31 CD24 HOTTIP ALB APC XIAP CKS1B CPOX TYMP EPHA2 EPAS1 ERCC1 FGFR2 HSPA5 IFI27 TACSTD2 MDM2 MMP11 MMP13 MUC2
PLAU PSMD9 FSCN1 TERT TFPI2 NCOA3 CD163 COX5A SCO2 ZNRD2 DCTN6 LYVE1 TNFAIP8 TMED7 TUG1 LAPTM4B ARHGAP24 MACC1 TICAM2 MIR139 MIR183 MIR27A ZFAS1 MIR338 DUXAP9
MIR539 TMED7-TICAM2 COMMD3-BMI1 SPRY4-IT1 GHET1 H3P23 AFP ANGPT2 ANXA2 CA9 CTNND1 DAPK1 NQO1 DNMT1 E2F1 ERBB3 EFEMP1 GABPA GPX3 CXCL1 CXCR2 ITGB1 LEPR LOXL2 PEBP1
PECAM1 PIK3CB PIK3CD PIK3CG RAC1 SKP2 TFF3 THBS1 TIMP3 NKX2-1 WNT5A TNFRSF6B NDRG1 KHDRBS1 LILRB1 UBE2C FSTL1 TBC1D9 USP22 CADM1 ING4 GOLPH3 CTHRC1 ANIB1 CKS1BP7
MIR20A MIR204 MIR214 MIR221 MIR494 MIR497 AQP5 BRCA2 BTG1 CALR RUNX2 ETS1 FASN FGF2 FGFR4 FLNA FLT1 FN1 GAPDH CXCR3 GSTP1 HDAC1 HMOX1 HSPB1 ICAM1
CCN1 KCNJ3 KISS1 LGALS9 MCL1 MDK MKI67 MME MRC1 CEACAM6 NEDD9 NT5E NTRK1 PIN1 PKM MAPK1 MAPK3 PXN SDC1 ADAM17 TIMP2 TSHR XIST RECK PPM1D
SOCS3 DCLK1 PTTG1 SLIT2 DLC1 YAP1 NES CKAP4 TRIM29 UHRF1 STOML2 TRIM44 PINX1 FBXW7 MEG3 DANCR CIP2A CCAR2 FSD1 NECTIN4 FSD1L HAVCR2 DLX6-AS1 HAGLR MIR106A
MIR106B MIR144 MIR150 MIR182 MIR185 MIR198 MIR205 MIR206 MIR22 MIR34B MIR93 MIAT MIR363 MIR409 CDKN2B-AS1 CCAT1 LINC-ROR ACTB ACTN4 JAG1 ANXA1 APEX1 BGN C1QBP CALCR
CCNB1 CCNG2 CD80 CD47 CCR4 COL11A1 CTAG1B CCN2 CTNND2 EPHA1 EPHB2 EPO ERBB4 F3 FOXC1 MTOR GLS HDGF HOXB7 HSPB2 HSP90AA1 TNC IGF2 IGFBP3 IL1A
IL17A ILK INPPL1 KDR KIF22 LASP1 LCN2 MSH2 MSI1 MT1A MUC5AC NFKB1 NOTCH3 NPM1 YBX1 NUCB2 PFKFB3 PIM1 PRKCA RARB RPE65 RRBP1 RRM2 S100A2 CCL2
CCL18 CCL19 SLC6A2 SLC6A8 SOD2 SOX9 SST TAFAZZIN TFF1 THY1 TIAM1 UCHL1 UVRAG SOCS1 EIF3A TNFRSF14 HSPB3 PDLIM7 SEMA4D HTATIP2 OLFM4 CXCL13 SPAG5 KIF2C ANGPTL2
PRPF31 FOXP1 PDCD4 PCDH17 TMEM97 SOX8 GDE1 RTRAF WWOX RSF1 TLR9 SYTL2 CEP55 TMPRSS4 NDRG2 SMYD3 LIN28A TWIST2 IL23R FEZF1-AS1 HOXA11-AS CTAG1A CASC2 SBF2-AS1 HNF1A-AS1
SNHG15 BCAR4 MIR125A MIR130A MIR212 MIR215 MIR223 MIR224 MIR29B1 MIR29B2 MIR30A MIR30C2 MIR133B MIR302B MIR495 MIR506 MIR486-1 MIR421 MIR592 MIR638 HULC MIR744 MIR216B MIR1290 LINC00673
TMX2-CTNND1 PANDAR BLACAT1 CCAT2 LOC110806263 ADAM10 ADRB2 ANGPT1 BIRC5 APOE FAS AQP3 BDNF BNIP3 KLF5 CD40 CD63 CDK1 CDK2 CDK5 CDKN1B CHGA CLDN4 CRYAB CSE1L
DACH1 BRINP1 DNMT3A DNMT3B DPYSL3 ECT2 EIF4E ELK3 EMP1 ENG ENO2 EPHA5 EPHB1 EPHB6 ESD F2RL1 FGF3 FGFR3 FOXO3 NR5A2 GATA3 GPC3 GRN GSTM1 HMGA1
FOXA1 HRAS IFNG IGFBP2 IL1B IL18 ITGAV KIF2A KPNA2 LAMB3 LETM1 LGALS4 LIMK1 MDM4 MGMT MSN MUC4 MYH9 NME2 NRAS DDR2 NR4A2 OGG1 TNFRSF11B PAK1
PAX6 PCDH8 PDGFRA PDGFRB PDPK1 SERPINE2 PLK1 PMS2 PPARG PPBP PROX1 HTRA1 PTPN11 PVR RAB27B RAF1 RASA1 RELA S100A1 S100A9 S100A11 S100B SIPA1 SIX1 SNCG
ST14 SYT1 TAGLN TBX2 PRDX2 TGFA TGFBR2 THBS2 SEC62 TNFRSF1A TNFRSF1B TP53BP1 ZFX SEMA3B PSCA TKTL1 FADD NRP2 NR1I2 SQSTM1 PRC1 MTA2 IL32 KLF4 LONP1
AIM2 CHD1L APOBEC3B KMT2B DNAJB6 KIF20A WASF2 PAK4 TUBB3 LAMTOR5 STIP1 KDM1A BRMS1 KLK13 DKK3 RABGEF1 RACGAP1 CERS2 OBP2A ANGPTL4 LINC00328 LEF1 PLCE1 NUSAP1 ACKR4
DLL4 IMP3 PARD3 SLC12A9 PDSS2 SALL4 MIB1 CXCL16 SOX17 GORASP1 WNK1 DERL1 TBL1XR1 TET1 CD276 ING5 FOXQ1 SLC52A3 BATF2 MSI2 KLF17 HT FFAR4 SNHG17 MIR132
MIR137 MIR140 MIR152 MIR184 MIR188 MIR193A MIR217 MIR23A MIR26B MIR29A MIR302A MIR30B MIR98 MIR99A MIR324 MIR330 MIR337 MIR196B MIR379 MIR424 MIR425 MIR429 MIR449A MIR18B MIR146B
MIR202 MIR519D MIR503 MIR510 MIR455 MNX1-AS1 MIR411 MIR655 MIR661 MIR663A LINC00460 MIR454 MIR874 MIR1236 PCAT6 SNHG16 NNT-AS1 PCAT1 PARP1 AGER AGTR1 NR0B1 AKT2 ALCAM ALOX15
BIN1 ANXA7 BIRC2 BIRC3 APP AQP1 TRIM23 STS ASS1 ATM BMP2 BMP4 BST2 BTF3 BTF3P11 BUB1 C5AR1 CA2 DDR1 CAMP CAPG CASP3 CASP8 RUNX1 CCNE1
CD9 CDC6 CDC25B CDC25C CDC42 CDH6 CDH11 CDH13 CDK4 CDK7 CDKN1C CENPF CFL1 CHI3L1 CLIC1 CMA1 CCR5 CCR6 ACKR2 CNTN1 COMT CPE CRABP1 CRMP1 CSF1
CSTB CTSD CTSK CYLD DAB2 DAP DCC DDX3X DLX4 DPYD ECE1 EFNB2 ELF3 ENO1 EP300 EPHA3 EPHB4 ERCC2 F2R F2RL2 FABP5 FABP6 FGF4 FOXD1 FLOT2
FRA7G G6PD LRRC32 GJA1 GJB2 SFN GPER1 GPX1 GRB7 PDIA3 GRPR MSH6 GTF2H1 GUCY2C H2AZ1 HAS3 HDAC2 NRG1 HK2 HLA-G HMGB3 NR4A1 FOXA2 HOXA9 HOXB9
HOXC6 HOXC8 HOXD9 HPGD HTC2 IBSP ID1 ID4 IFNB1 IGFBP4 IGFBP5 IL10 INSR ITGA6 ITGA4 ITGB2 ITGB4 JAK2 KRT5 KRT18 LAMC2 RPSA LDHB LLGL1 LMNB1
MAD2L1 SMAD1 MAOA MBD1 MCM2 MFGE8 FOXO4 MMP3 MMP8 MMP10 MMP12 MMP16 MRE11 ABCC1 CITED1 MTHFR MVD MYO10 NCAM1 NEDD4 NEFL NEK2 NEU1 NGF NQO2
NNMT NOS3 NPC1 ROR2 OLR1 PRDX1 SERPINB2 PRKN FXYD3 PRKCI PRKCZ PRSS3 PTHLH PTK7 PTPN1 PTPN12 NECTIN1 RAB27A RAD17 RARA RARRES2 RBM3 RGS16 ROCK1 ROS1
RPL34 S100A8 SAA1 TSPAN31 CCL5 SDC2 SDCBP SDHB SELL SET SFRP2 SLC1A5 SLC16A1 SNAI2 HLTF SMARCA4 SMN1 SMN2 SP1 SPINT1 SULT1A1 MAP3K7 TBX1 TCF4 HNF1A
TCF21 TGFBR1 THBD TK1 TRAF2 TRIO TTF1 TUFT1 TXN VCP VDR VEGFB VHL WNT2 WNT7A XPNPEP2 XPO1 XRCC2 YES1 ZIC1 MZF1 PCGF2 ZNF217 ARHGEF5 KMT2D
ANP32A SLC7A5 NAA10 SPOP DOC2A TNFSF11 EIF3B TNFSF10 ADAM23 TRIM24 CCN4 KAT2B APLN PER2 ZPR1 BCL10 SEMA5A CLDN2 SLC16A4 SLC16A3 NEURL1 AURKB PIWIL1 ADAMTS1 NR1D1
RIN1 TRAF4 KDM4A SEMA3E PCLAF GAB2 TRIM66 NUAK1 DLEC1 PTBP3 FRAT1 CHAF1A RAD50 LRPPRC RBM5 FLOT1 SPRY2 NET1 LILRB2 B3GNT3 KLF2 RAPGEF3 SPON2 PRMT5 HOXB13
CIB1 UBD AGR2 TRIM16 NPRL2 IGF2BP3 SEPTIN9 PGRMC1 ADAM28 RAB40B FERMT2 KCNQ1OT1 SPINK5 KLK11 KAT7 HHLA2 LZTS1 RASSF8 VASH1 TPX2 USP33 PEG10 EPB41L3 STAB1 CYFIP1
RRS1 SIRT4 SIRT3 CORO1C NUP62 SLC39A6 KLK5 NIPBL ARMC8 FOXD3 MTBP AGO2 IL37 MCAT MCTS1 SENP1 NOP53 NDUFA13 DCTN4 DACT1 FZR1 TRPV2 SIRT7 SIRT6 NLK
CMPK1 SIX4 NANS SOX18 SSH1 EGLN1 TRIT1 TRPM7 SLC52A1 ANO1 PIWIL2 WRAP53 STYK1 LGR4 IL17RB OTUB1 TENM3 CHFR AGK KDM3A APOM GKN1 EIF5A2 RETN ADAMTS9
AKR1B10 RAB25 PAK5 CEMIP AICDA RAB22A INTS2 PCDH10 PRDM14 ILRUN FNDC3B STK33 GGCT FAT4 NANOG GRHL2 FER1L4 PDGFD PDCD1LG2 LIMD2 WNT5B SLC38A1 MAP1LC3B KIF18A SOX7
LOXL4 MIEN1 ECRG4 TNS4 NKD1 STARD13 LINC00473 FMNL3 EGLN3 IL17F AZIN2 ANTXR2 CMTM3 CMPK2 TMEM207 DYNLL2 CCBE1 PAQR3 KLB MLKL CADM4 LINC00518 JAZF1 LYPD5 EPHA10
RABL3 TRIM59 GADL1 SOX2-OT LINC01116 LIN28B LINC00668 CASC15 MIRLET7B MIRLET7G MIR10A MIR127 MIR134 MIR136 MIR149 MIR15B MIR17 MIR186 MIR191 MIR200B MIR210 MIR216A MIR23B MIR29C MIR301A
MIR30C1 MIR30D MIR33A MIR17HG MIR148B MIR326 MIR340 MIR370 MIR372 MIR373 MIR361 MIR378A MIR381 MIR383 MIR423 DUXAP10 MIR4435-2HG MIR31HG MIR448 MIR431 MIR485 MIR490 SNHG6 RASSF10 NORAD
NME1-NME2 SNHG20 MIR542 MIR590 MIR598 MIR601 MIR613 MIR625 NBAT1 CCR2 MIR770 MIR675 MIR877 MIR374B MIR935 MIR940 MIR543 MIR944 MIR1915 MIR1298 MIR1207 MIR1297 MIR664A MIR1179 MIR4317
MIR2861 MAGI2-AS3 FALEC CASC9 ERLNC1 PCBP2-OT1 CDR1-AS IRAIN ACP5 ACTA2 ACVRL1 ADAR ADM ADORA2A ADRA1A ADRB1 AGT AHR AK4 ALDH1A3 ALOX5 AMBP ANG ANPEP ANXA3
ANXA5 ANXA11 ANXA13 APLP2 APOC1 APOD AQP9 AREG ARF1 ARG1 RHOC ARHGDIB BMAL1 ASIP ASPA ZFHX3 ATF3 ATF4 ATP2A3 ATR AZGP1 B2M BAD BAG1 BAX
BCAT1 BCL2L1 CEACAM1 PRDM1 BMP7 BOK BUB1B C3 VPS51 GAS8-AS1 CA7 CA12 CAD CALD1 CALM1 CALM2 CALM3 CAPN1 CAPNS1 CAPZA1 CASP1 CASP9 CAT CAV2 CCKBR
KRIT1 CD247 CD27 CD28 CD86 CD33 CD53 CD74 CD81 ADGRE5 CD151 CDA CDC27 CDK3 CDKN2D CFTR CHD4 CHEK1 CHKA CISH CLCN3 CNN2 CNN3 COL1A1 COL1A2
COL5A1 COL6A3 KLF6 COX6B1 CRABP2 CREB1 ATF2 CREM CRK CRY1 CSF2RA CSF3 CSF3R CSH1 CSH2 CSNK2A2 CST6 CSTA CTBP1 CTBP2 CTH CTLA4 CTSB CTSL CUX1
CX3CR1 CYC1 CYP1A1 CYP1B1 CYP2B6 CYP2F1 CYP3A4 CYP17A1 CYP19A1 CYP24A1 CYP27B1 DAB1 CD55 DAPK3 DDC GADD45A DDT DEFB1 DES DFFA GSDME DHCR24 DLD SARDH DNM2
DPH1 DPP4 DPT DSC1 DSC2 RCAN1 DSG1 DSG3 DVL2 E2F6 ECM1 LPAR1 EDN1 EDNRB EEF1D EFNA1 EGR1 EIF4EBP1 ELAVL2 ELAVL1 ELF5 ELK4 MARK2 EMP3 EMX2
ENDOG STOM EPHA4 EPHB3 EPHX1 EPS8 NR2F6 EREG EYA4 ERCC5 ESRRA ETFA ETS2 ETV1 ETV4 ETV6 EVX1 EWSR1 F2 F13A1 FAAH FABP1 FABP3 BPTF FANCF
FAT1 FBLN2 FGF7 FGF9 FGF13 GPC5 FHL1 FKBP4 FOXJ1 FOXC2 FOXD2 FLI1 MLANA FLNC FMO5 FOS FRK FTH1 FUS FUT4 ACKR1 GAB1 GABRA3 GABRB2 GABRB3
GAGE7 GALC GALNT3 GAP43 GAS6 GATA1 GATA2 GATA6 GBP1 GCNT1 GCNT2 GGT1 GHR GJB1 GLB1 GLP1R GNA12 GNB3 GOT2 GPI GPLD1 GPR4 GPR39 MKNK2 GPX2
GRB2 GRB14 GRIK3 CXCL2 GRP GSN GSR GSTT1 GZMB GZMM HAS2 HCLS1 HELLS HLA-B HLA-C HMGB2 HMMR HNF4A HNRNPA2B1 HNRNPC HNRNPD HNRNPH1 HOXA4 HOXA10 HOXA13
HOXB2 HOXC@ HOXC5 HOXC10 HOXD4 HOXD10 HOXD11 HOXD12 HOXD13 HES1 HSD3B2 HSD17B2 HSF1 HSPA2 HSPA4 HSPD1 HSPE1 NDST1 FOXN2 IRF8 IDH1 IFIT2 IFIT3 IGF2R IGFBP7
IHH IL1R1 IL2 IL2RB IL4 IL6ST CXCR1 IL9 IL11 IL12RB2 IL13RA1 IL13RA2 IL15 IMPDH2 IDO1 ING2 INHBB INPP5D INSL3 INSL4 INSM1 EIF3E IRF7 IRS1 ITGA1
ITGA2 ITGA5 ITGAL ITGAX ITGB3 EIF6 ITGB6 JAK1 JUN KCNA5 KCNH1 KCNH2 KIF3C KIR2DL2 KIR2DL4 KIR2DS4 KIF11 KIFC1 KRT2 KRT7 KRT16 KRT17 L1CAM LAD1 LAMP1
LCP1 LDHA LGALS2 LGALS7 LIFR LIMS1 LMNA LMO1 LMO2 LMX1A VWA5A LPA LPL LTF LUM TM4SF1 MXD1 SMAD3 SMAD7 MAGEA2 MAL MAP4 MARS1 MAT2A MBL2
MCAM MCM7 MECP2 MAP3K1 MAP3K3 MAP3K5 MEOX1 SCGB2A1 SCGB2A2 MGP MID1 CXCL9 MIP MITF MAP3K11 KMT2A MMP17 MMP19 MPZ MYO1B MSH3 MSMB MSR1 MST1 MST1R
MT1G MT1JP MT1M MT1X NUDT1 MTNR1A MTRR MUC3A MUC6 MMUT MUTYH MXI1 MYCN MYD88 MYO5A MYO6 MYOD1 HNRNPM NBN SEPTIN2 NEDD8 NELL1 NEO1 NFATC2 NFIB
NGFR NKX3-1 NNAT GNE NME3 NOS1 NOS2 NPY NOTCH2 NOVA1 NPR1 NTRK2 NTSR1 ODC1 OPA1 OPCML SIX6 OSM CLDN11 OXA1L OXTR P2RX5 P2RX7 PAEP PAFAH1B3
PAX2 PBX3 PCDH7 PCDH9 SERPINA5 PDCD1 PDE4A PDE4D PDGFA PDHA1 PDK1 SERPINF1 PER1 PFKP PFN1 PGF PHB1 SLC25A3 SERPINB5 SERPINB9 SERPINB13 PIP4K2A PKLR PLA2G2A PLAGL2
PLCD1 PLCG1 PLD2 PLOD2 PLRG1 PLXNA1 PLXNB3 PML PMP22 PMS1 PRRX1 POLD1 POMC POU1F1 POU2F2 POU3F3 PPA1 PPARD CTSA PPIA PPP1R8 PPP2CA PTPA PPP4C PRKCB
PRKD1 PRKDC MAPK7 MAPK8 MAP2K7 KLK7 KLK10 PSAP PSD PSMA7 PSMB8 PSMD7 PTBP1 TWF1 PTMA PTN PTPN6 PTPRA PTPRC PTPRJ NECTIN2 RAB1A RAD21 RAD51B MOK
RAD52 RAP1A RAP2B PLAAT4 RB1 RBBP6 RBM4 RBP2 RCN1 RDX RECQL REG1A RFC1 RFC2 RFC5 RMRP RNASE1 RNASE3 BRD2 RPA1 RTKN RSU1 RXRA RXRG S100A6
S100A7 SAA2 SAI1 SCD CCL3 CCL8 CCL22 CXCL5 CX3CL1 SDHD SEC14L1 SEMA3F MAP2K4 SETMAR SFRP1 SFRP4 SFRP5 SRSF2 SRSF5 SGK1 SH3GL2 SHBG SHMT2 SIAH1 SIAH2
ST6GAL1 ST3GAL3 SLC5A2 SLC5A5 SLC20A1 SLC22A2 SLIT3 SLPI SIGLEC1 SOAT1 SORD SOX3 SOX4 SOX10 SOX11 SOX12 SPRR2A SQLE SRC SRD5A1 SRPK1 STC1 AURKA SUV39H1 SYK
TAC1 TCF3 TCF7 TCF7L2 TCN1 TEAD1 TEK TERC TERF1 TFAM TFAP2A TFAP2C TFRC TGFB1I1 TGM3 THOP1 THRB TJP1 TKT TLN1 TLR2 TLR3 TLR5 TM7SF2 TMOD1
TMPRSS2 TMSB4X CLDN5 CLEC3B TNFAIP6 TP53BP2 TPM1 TPM2 TPM4 NR2C2 HSP90B1 HSP90B2P TRG-TCC1-1 TRPS1 TSC1 TSC2 TXNRD1 TYK2 TYR TYRP1 SUMO1 UCP3 UGCG UGT2B15 UPP1
UPK2 UQCRC1 UQCRC2 VAV1 VCAM1 VCL VRK1 VSNL1 WIPF1 WEE1 WNT1 WNT11 XBP1P1 XRCC1 XRCC5 YY1 YWHAZ ZNF143 TRIM25 RNF113A ZNF185 PTP4A1 IL1R2 SCLC1 EPM2A
TUSC3 NCOA4 FOSL1 MFAP5 YEATS4 COIL TAM CHAF1B USP9X AXIN1 BAP1 H3C1 H3C4 H3C3 H3C6 H3C11 H3C8 H3C12 H3C10 H3C2 HYAL3 MAD1L1 SPARCL1 TAGLN2 SNHG3
CAVIN2 RASAL1 CUL4B CUL4A CUL3 CUL1 TPST1 SEMA7A RGS5 IFITM1 API5 PIR BHLHE40 CDK10 MKNK1 KHSRP PDLIM4 RGS20 NOP14 KLF7 AOC3 PDE5A DYNLL1 IRS2 EIF3D
EIF3H VAMP8 B4GALT3 B3GALNT1 TNFRSF25 CTSF EED RIPK1 TNFSF13 ADAM15 ADAM9 RIPK2 TNFRSF11A TNFRSF10B IQGAP1 CFLAR CCN6 HDAC3 IER3 ARHGEF7 CCNA1 TIMELESS WASF1 H3C7 CLIC3
DOK2 GPRC5A CLDN10 CLDN6 USP2 LATS1 PDCD5 SLC6A5 EXO1 TMSB10 MYOM2 OSMR ARHGEF2 REPS2 ZBED1 LGI1 XPR1 DLGAP1 GCNT3 MFHAS1 COPB2 SOCS6 MMP20 ITGBL1 KL
ADIPOQ KIF3B TGFBRAP1 RECQL4 NTN1 ABCG2 MAP4K4 HOMER1 ATG5 NAPSA SLC25A27 GDF15 SCAMP1 GOSR1 EI24 TP53I3 RAB3D CXCL14 BCAR1 CREB5 PRDX6 AKAP12 NFE2L3 RGS6 ISG15
FEZ1 IKBKE MDC1 VGLL4 CEP57 RAB11FIP3 STARD8 HDAC4 SUSD6 MTSS1 MAML1 IST1 KEAP1 TRIM14 MELK ZEB2 C2CD5 MAGI2 SETDB1 NCAPD2 MFN2 RBX1 HNRNPDL BCL2L11 PARP2
UBA2 DNM1L ARPC4 ARPC1B ACTR2 TSPAN1 HIPK3 PDIA6 TRAP1 NAMPT TOB1 EBI3 TRIM28 TENM1 ALYREF ALG3 PSME3 CTDSPL GDF11 STX6 MSLN RABEPK EFS DLEU1 LANCL1
CITED2 SEMA3A IFITM3 VAV3 HAX1 TACC3 CLEC10A CIB2 KAT5 HYOU1 NEBL P3H3 PRDX4 ARL6IP5 SLC19A2 ERN2 CDC42EP3 ST6GALNAC2 PDLIM5 IGF2BP1 SPINT2 CXCR6 DLL3 OGA PLK4
RAI2 PLAC1 KDM5B HCP5 CPSF4 SPIN1 RALBP1 EHD1 BTG3 MLLT11 EBNA1BP2 ADIRF SDS LILRB4 CCDC85B IL24 UPK1A ADRM1 WWP1 WWP2 CNMD ADAMTS13 ADAMTS8 PRDM5 FAF1
NUDT5 PSIP1 WDHD1 STRAP ADAMTS6 MAP4K1 PKP3 NISCH WIF1 ANXA10 CHEK2 GALNT6 GALNT5 FKBP9 MGLL CLCA4 IKZF3 PUF60 FRMPD1 MORC2 ZHX2 RUFY3 KLRK1 SIRT2 KIN
DAAM1 KDM4B PHLPP2 NMNAT2 RRP1B ZC3H13 KIF1B CDK19 CLASP2 KDM6B CIC SEPTIN6 GSE1 SULF1 ICOSLG SATB2 SASH1 SYNM DICER1 CELA3B HEY1 TRAM1 BRD4 PES1 CBX7
POFUT1 PRAME SEC14L2 TSPAN12 TSPAN15 LPAR3 PADI4 RIGI HSPBP1 TMEFF2 GABARAPL1 KIF4A PANX1 SPDEF SAMM50 WHRN MPC2 LETMD1 POT1 ZNF521 SOSTDC1 CLIC4 TSLIG3A PNKD LRIG1
CHD5 TES NOC2L FBXW2 PHGDH FBXO2 EHF HSPB8 MYEOV GAGE12I RNU1-1 SIGLEC7 PELP1 SND1 IL17C SRPX2 DIMT1 HPGDS TOR2A POLM IGHV1-12 GIT1 RGCC NOB1 HIPK2
CPS1-IT1 SETD2 PYCARD BRD7 PRSS50 TMOD4 CARD10 OLA1 SNX10 PSMC3IP CCDC106 LINC00312 PKN3 A1CF UBQLN1 BICRA EFEMP2 ADGRE2 EHD2 KLK12 CRNN RRM2B NOX4 SYCP3 DELEC1
IL22 ZFTRAF1 MBL3P PCA3 ASAP1 DHH F11R ASCC1 ISOC1 DESI2 ATL1 GAL ADIPOR1 ABHD5 CHCHD2 EGFL7 HSPA14 HERC5 ZNF639 IPO11 CPA4 ZDHHC2 ACP6 PHF20 GOLM1
TLR7 BPIFA1 KCNK9 ATRAID MAGEC2 PRRX2 NOP16 RAB14 IL23A ARMCX3 AZIN1 MED15 LSR CYB5R2 STK26 MYOZ2 GALNT7 BCL11A SPA17 IL17D PTOV1 FXYD5 FGFRL1 PPIL3 CPSF2
RIPK4 MRPL39 DCUN1D1 RETREG1 PRMT7 ADAMTSL4 CRCT1 DDX49 SLC35F2 RAB39A FEV XAF1 TET2 MBTD1 ASPN VPS13C NCAPG2 SDHAF2 SSH3 HCFC1R1 ATG16L1 PRPF38B PBRM1 GOLPH3L SETD5
NUDT15 ZNF654 BRF2 TRPV6 RBM38 SOX6 KLK15 ITLN1 ASAP3 THUMPD1 NLRP2 ZNF692 FRMD4A BTBD7 DHX32 PRR11 DEPDC1B CACNA2D3 PAG1 UBAP2 WWC3 BRK1 HDAC8 PBK RCC2
SULF2 STK31 DIABLO MUC13 AKIP1 FMN2 TCIM C1GALT1 SMYD2 CCNL1 TWSG1 KNL1 CASS4 PNPLA2 GFOD3P PBXIP1 BIRC6 ARID1B KIDINS220 MTA3 MTUS1 XPO5 HACE1 CEP126 DOCK6
PREX1 MRTFA WDR48 STIM2 EP400 ZSWIM5 NCOA5 ANKRD36B HAMP PRUNE1 OPRPN MYOZ1 IL21 SENP2 PROK2 HEATR6 TP53AIP1 MYO1G SLC28A3 CLSTN2 MCCC2 NOD2 ERAP2 ROBO3 MMP25
GREM2 HHIP CPEB1 NUCKS1 PCDH20 MRPL41 RAPH1 MRPL44 CUEDC2 ATG9A FTO MMP28 HMGN5 CDC73 SLC52A2 TIPE2 RIOX1 PALB2 ZNF750 ZNF668 ELMO3 EHMT1 CAMKMT KDM8 AGBL2
NUDT18 LPCAT1 DGLUCY CEBPA-DT TUBA4B ASRGL1 MUS81 RUNX1-IT1 ALPK1 NUBPL PPP1R2C ZKSCAN3 TRAF3IP3 COL18A1 CMIP CLPTM1L SGPP1 PDRG1 DIAPH3 KRTAP1-1 ABHD11 EMC6 CHST9 BCL2L12 PARP9
SESN2 TRAPPC9 ATG10 ITCH LONP2 ROPN1L ATAD3B CCDC8 REG4 TMPRSS13 CEP78 EVA1A PPP1R1B NLRC5 MAF1 ZCCHC9 GINS4 PROK1 LZTS2 ZMAT1 CNFN HOPX DPY30 HINT2 FOXD2-AS1
LINC00525 MIR503HG RIOX2 ORAI1 PLXDC2 MASTL MEDAG NUDCD1 ATG4D SNHG7 MIR22HG SNHG12 NKD2 WNT3A LMLN NAV3 SAPCD2 TMEM41A MCFD2 SPSB3 CCDC34 ANKRD30A TMEM67 DERL3 SYT12
WDR20 TMEM88 LINC01278 TIMM50 MARCHF9 PKHD1L1 FOXP2 PRRT2 AHNAK2 RPLP0P2 B3GALT5-AS1 UCN3 NLRP3 MIR155HG LMTK3 SCAND3 VASN ATG4A MRGPRD THEM4 DCD SSX2IP MUCL1 SDR9C7 SOCS4
JDP2 TIPE1 IQGAP3 DRAM2 ACVR1C TRIM71 OCIAD2 SLCO6A1 AFAP1L1 NCOA7 FOXR2 MUC17 GATA5 CTCFL LINC00261 PIWIL4 GSC PWAR1 LINC00662 ZNF569 FAM163A RNF187 AIFM3 DNAJB7 LINC00342
GPBAR1 LBX2-AS1 SGO1 DPPA2 BTLA RNF38 CMTM8 FGD5 DAB2IP AMOTL1 PEBP4 DEUP1 FSIP1 RASSF6 DACT2 BHLHA15 ZCCHC12 ADAMTS18 NLRP6 RILPL2 TMT1B TMEM17 LIPH RPL22L1 FBXO45
MUC20 FLCN RDM1 TPCN2 LTO1 THSD7A KCTD20 SEMA3D IL27 CACNA1G-AS1 BCL6B TAB3 ASPM IS1 MAGEA2B RASSF3 FGF14-AS2 FBXL19-AS1 LINC00324 WDR62 ZNF326 EPHA6 CYP4V2 RNF180 RGMB
PHACTR2-AS1 ATG9B SCARA5 TUSC1 LINC01089 ARMH1 ABCB5 NANOS3 NMRAL2P ZFP57 SKA2 LINC00265 GSTK1 USP17L2 CA13 KMT5A RTL1 MIR99AHG C2orf68 LINC00511 SPINK6 MIRLET7C MIRLET7E MIR101-1 MIR107
MIR142 MIR147A MIR154 MIR16-2 MIR18A MIR181C MIR187 MIR190A MIR192 MIR196A1 MIR199A1 MIR199A2 MIR199B MIR19A MIR19B1 MIR200A MIR219A1 MIR222 MIR24-1 MIR27B MIR32 MIR34C MIR7-2 MIR9-1 MIR95
MIR96 MIR99B HCG18 PIM3 EIF2AK4 YBX3P1 PRDM16-DT MIR135B MIR151A MIR302C MIR328 MIR339 MIR345 MIR367 MIR376C CISD2 MIR376A1 MIR377 MIR384 MIR422A RGMB-AS1 DUXAP8 PGM5-AS1 MIR20B MIR433
MIR452 MIR410 MIR488 MIR489 MIR491 MIR511 MIR492 MIR432 MIR181D MIR498 MIR526B MIR519B MIR520G MIR522 MIR501 MIR504 MIR505 MIR508 HAS2-AS1 SNORA21 MIR483 MIR484 LEF1-AS1 CERNA2 CASC16
PHGR1 GAGE12G GAS6-AS1 XAGE1B ANXA8 XAGE1A LGALS7B GGTLC5P SNORA2C MIR33B MIR564 MIR576 MIR582 MIR584 MIR591 MIR593 MIR595 MIR597 MIR602 MIR612 MIR615 MIR622 MIR628 MIR629 MIR641
MIR92B MIR650 MIR652 MIR660 SNORD118 MUC5B ANXA8L1 GGTLC3 CARMN GGT2P UNC5B-AS1 GAGE12C GAGE12B GAGE12E GGTLC4P TDRG1 MIR671 MIR668 MIR766 GAGE12F SNHG8 MIR298 MIR300 MIR873 MIR885
MIR509-3 MIR937 MIR889 MIR760 MIR939 EGOT VPS9D1-AS1 TMC6 FOXO6 ACTA2-AS1 LINC01512 GAGE12D KDM7A-DT KLLN PEG3-AS1 MIR1224 GACAT2 DUX4 TMEM238L MIR1284 MIR1246 MIR1247 MIR1256 MIR1231 MIR1205
MIR1258 MIR1307 MIR1269A MIR1271 MIR1291 MIR1469 NCRUPAR SLC25A5-AS1 ALL1 MIR548K MIR663B MIR4306 MIR1260B MIR4299 MIR374C MIR3621 GAPLINC LINC01133 SH3PXD2A-AS1 LUCAT1 GAS5-AS1 LINC01503 MIR210HG CBR3-AS1 LINC01234
OCLN CASP12 TTN-AS1 ADAMTS9-AS2 LINC00707 MINCR MICA SOX21-AS1 KLRC4-KLRK1 MIR4768 MIR4794 MIR4732 HIF1A-AS2 MIR5702 MED4-AS1 SYNPR-AS1 DLEU7-AS1 STEAP2-AS1 HOXC13-AS BANCR COMETT LSINCT5 CLMAT3 LINC01186 SEMA3B-AS1
IATPR LNCNEF MIR6803 ZFPM2-AS1 DLEU1-AS1 LINC01287 SNHG14 LOC105377871 NKILA WSPAR CCEPR RN7SL494P ORI6 LINC02602 LINP1 GCASPC LNCRNA-ATB H3P7 H3P28 H3P40

UMLS: C0686619
